Organism: Macaca mulatta
Source: Gene Ontology annotations
Aspect: biological process
Evidence codes: IEA electronic annotation

Genes annotated directly (1):
- OSR1 (odd-skipped related transcription factor 1): involved in, IEA

Further genes annotated to more specific terms (8):
- CALB1 (calbindin 1)
- HES1 (hes family bHLH transcription factor 1)
- HES5 (hes family bHLH transcription factor 5)
- LGR4 (leucine rich repeat containing G protein-coupled receptor 4)
- PKD1 (polycystin 1, transient receptor potential channel interacting)
- PKD2 (polycystin 2, transient receptor potential cation channel)
- SOX9 (SRY-box transcription factor 9)
- UMOD (uromodulin)

GO term: metanephric nephron tubule development
The progression of a metanephric nephron tubule over time, from its initial formation to the mature structure. A metanephric nephron tubule is an epithelial tube that is part of the metanephric nephron, the functional part of the metanephros.
Identifier: GO:0072234
Parent terms: is a nephron tubule development; is a metanephric tubule development; is a metanephric nephron epithelium development
Child terms with annotated genes: metanephric ascending thin limb development (3); metanephric distal convoluted tubule development (2); metanephric thick ascending limb development (1); metanephric distal tubule development (4); metanephric loop of Henle development (3); metanephric proximal tubule development (1); metanephric nephron tubule morphogenesis (5); metanephric connecting tubule development (1)
